Phenotype: chemical compound accumulation: increased (NAD)
Species: Saccharomyces cerevisiae S288C
Database: Saccharomyces Genome Database phenotype annotations
Parent terms: is a chemical compound accumulation: increased

Genes whose perturbation gives this phenotype (1):
- NPY1 (NAD(+) diphosphatase): null, classical genetics, ~10% increase in the cellular concentration of NAD PMID:33139726
